SATB1 (SATB homeobox 1)
Homo sapiens, ChEA3 tissue library, hematopoietic

Content: genes co-expressed with the factor in samples of this tissue

Co-expressed genes (300):
IRF4, HECTD1, RP11-640N20.1, RP11-471L13.3, E2F5, HRK, TTC21A, IGLJ1, IGKJ2, ZNF776, RP11-312P21.2, TRBV10-2, RP11-433O3.1, KCTD9P1, AADACL2, IGKJ3, RP5-966M1.5, NEPNP, IGKJ1, RP3-522J7.5, IGSF10, RP11-59H7.1, TRBV27, IGKJ5, LDHAL6FP,
PRKCB, RRP8, HSPE1P27, GAB3, RAC1P7, PAK1, RP11-1396O13.1, RBBP6, CD79B, RP11-83M16.3, RP11-777B9.4, RP4-620F22.3, RP11-18O11.2, MINDY2, PAN2, TSSK2, RP11-123M21.2, TRBV7-9, TRBVB, DDX60L, RUFY2, AC006994.1, CYP2F1, RPL4P6, CLASP1,
ZNF852, SWT1, ZFP36L2, RP11-141C7.2, NKTR, MAP2K4, SLC25A43, PDZK1, THBS3, ZNF514, TRAJ11, KHDRBS3, ZNF454, AIFM2, NLRC3, TRAV16, NEK9, RGPD8, MEIKIN, KCTD18, HMGN3, ENPP7P6, TMEM170A, PHC3, RP11-1174L13.2,
SLFN5, RP4-799G3.1, RPL10P14, MROH7-TTC4, TMEM256P2, NXF4, RPL5P2, PGGT1BP1, GPR34, HERC6, STK17B, ZBED10P, RP11-476C8.2, PARP4, PAXBP1P1, DPY19L2P2, RP11-75L1.2, MTND4LP2, EIF4EP1, MTCO3P8, OVOL2, CHD8, ANKRD13C, ERAS, NT5DC1,
RCBTB1, GOLGA8CP, RP11-725G5.3, PLCL1, CLEC2D, MTND4P2, ZNF624, PPP1R3G, RP11-1023L17.1, AXIN2, INO80D, SHROOM2P1, MRPS33P2, DNAJB7, ZFP3, CCDC66, RP11-332G1.1, AC005300.5, FLT3, CLIC6, OSGIN1, FBXL16, CEACAMP3, SLC26A7, TRIM24,
TMEM178A, FERP1, RP1-309K20.6, RP11-705C15.2, ERICH4, CIMIP4, MCTP2, PCDHB11, MZT1, HMGA1P7, RPL36AP41, MEIG1, IL7R, GNPAT, KRT18P57, NPTX2, AC254788.1, KRT18P6, ASXL1, OGT, MTND3P2, NREP, MYO5C, NRL, ICOS,
BMS1, RP11-550I15.1, S100Z, BTN3A1, MPZL3, RUNX1, RP11-487I5.4, COX6B1P3, ANKRD65, MTCO1P8, CCNYL2, MED13L, ARRDC3, TASOR, APBB2, TTLL1, RNF212B, STAG3L5P, TRMT10B, BEND4, SYT8, RP11-361M10.3, CXorf38, ZFR, CORT,
USP24, PPP1R3F, LDHAL6CP, BCL11B, ESYT2, ABL2, GPC2, MKRN9P, HSDL2, MTATP6P18, ZNF547, PAN3, MLLT6, CCDC27, SRSF6, RBMS3, HNRNPA1P25, WDFY1, RP11-447H19.1, QDPR, MRAP, RP11-885B4.2, CCDC24, RP11-712B9.6, TBC1D1,
PEX1, CTC-493P15.2, GAPDHP52, C6orf52, RP11-453E17.4, RP11-564A8.8, GOLGA8N, CARD8, TASL, TEKT2, L3MBTL3, ATOSA, CARF, RPAP1, TUT4, EEF1B2P3, MPHOSPH9, GOLGA8F, POLR2J4, RGS17, AC019206.1, SENP6, GPAA1P1, RCBTB2, HMGB1P35,
TTLL3, GOLGA8EP, LYG2, RPL35AP33, SRSF3, ARRDC5, BPIFB9P, BMAL1, BCKDHB, MS4A4E, GOLGA8R, MFSD6, NAPB, UBASH3B, RP11-1109M24.7, TRBV7-8, AP000295.9, CROT, THUMPD1, RP11-460E7.9, SLC5A3, LAIR1, DCAF16, CTXND1, MRPS15P1,
HOXA3, TAF2, NT5C1B-RDH14, MTMR7, MBD1, ZNF71, GPR22, ST7L, ARGLU1, KCND3, POLI, CCDC191, DYRK1A, ZNF747, HAPSTR1, TOMM70, ZNF17, GNMT, NOXA1, TMC3, TESMIN, PEX11A, DYNLT5, LRRC8C, DLG1,
TMPRSS11A, PGBD1, ESR1, TRAV8-5, FIP1L1, TRIM45, ATP10D, POMK, ZBTB37, RP11-249C24.12, AC017083.2, RIPK3, FPGT-TNNI3K, PARP8, KRT8P7, TSPYL2, ISG20, ZNF808, ZNF8, KRT8P3, RP11-346E8.1, AC013470.8, PTPRH, CRYGS, RP11-15J10.9
